GO term: dynein intermediate chain binding
Species: Homo sapiens
Database: Gene Ontology annotations
Description: Binding to an intermediate chain of the dynein complex.
Identifier: GO:0045505
Parent terms: is a protein binding
Aspect: molecular function
Evidence codes: IBA biological aspect of ancestor; IDA direct assay; IEA electronic annotation; IMP mutant phenotype; IPI physical interaction; NAS non-traceable author statement

Genes annotated directly (10):
- BAG3 (BAG cochaperone 3): enables, NAS PMID:21252941
- BICD1 (BICD cargo adaptor 1): enables, IDA PMID:17139249; IBA
- DNAAF5 (dynein axonemal assembly factor 5): enables, IPI with DNAI2 PMID:25232951; IBA
- DNAAF6 (dynein axonemal assembly factor 6): enables, IMP PMID:28176794; IBA
- DYNLL1 (dynein light chain LC8-type 1): enables, IBA; IEA
- DYNLT2B (dynein light chain Tctex-type 2B): enables, IPI with DYNC2I1 PMID:25830415; IPI with DYNC2I2 PMID:25830415; IBA
- HOOK3 (hook microtubule tethering protein 3): enables, IDA PMID:27482052
- HTT (huntingtin): enables, IDA PMID:20515468
- MCRS1 (microspherule protein 1): enables, IPI with DYNC1I1 PMID:27263857
- SPTBN5 (spectrin beta, non-erythrocytic 5): enables, IDA PMID:23704327

Genes annotated directly: enables, IEA (4):
- DNAH12 (dynein axonemal heavy chain 12)
- FRRS1L (ferric chelate reductase 1 like)
- PAFAH1B1 (platelet activating factor acetylhydrolase 1b regulatory subunit 1)
- TRIM58 (tripartite motif containing 58)

Genes annotated directly: enables, IBA (8):
- DYNLT5 (dynein light chain Tctex-type family member 5)
- DYNLT3 (dynein light chain Tctex-type 3)
- DYNLL2 (dynein light chain LC8-type 2)
- DYNLT2 (dynein light chain Tctex-type 2)
- DYNLT4 (dynein light chain Tctex-type 4)
- DYNLRB1 (dynein light chain roadblock-type 1)
- DYNLRB2 (dynein light chain roadblock-type 2)
- DYNLT1 (dynein light chain Tctex-type 1)

Genes annotated directly: enables, IEA; IBA (15):
DNAH1, DNAH10, DNAH11, DNAH14, DNAH17, DNAH2, DNAH3, DNAH5, DNAH6, DNAH7, DNAH8, DNAH9, DNHD1, DYNC1H1, DYNC2H1
